Organism: Homo sapiens
Source: Enrichr library lncHUB lncRNA Co-Expression
Set type: genes whose expression correlates most with the named gene across public RNA-seq samples
Resource: https://amp.pharm.mssm.edu/lnchub/

Genes (100):
ACER2, ACOT6, ACOX1, ACSM6, ADAMTS20, ADCY10, AKR1E2, ALG1L1P, ARL13A, ASIC5, ATF7IP2, BRAF, BRIX1, CACUL1, CCSER1, CCT5, CD200R1L, COX7B2, CSAG1, CSAG2, CSAG3, DAPK1, DLEU7, DNAJC21, EFCAB8,
FAM47A, FBXW12, FREM2, FRRS1, FSCB, FSIP2, GABRE, GABRR3, GCNT4, GJA9, GJB7, GPC3, HAVCR1, HEATR4, HIC2, HSD17B1, HYAL4, IQCM, LIMD1, LRRC69, MAGEA1, MAGEA12, MAGEA2, MAGEA2B, MAGEA3,
MAGEA6, MBNL3, MEMO1, MRGPRX1, NAA11, NSUN2, NUP155, OR13H1, OR1J1, OR1J2, OR52L1, OR56B4, OTULIN, PAN2, PHF6, PIWIL3, PKD1L1, PM20D1, POU6F2, PPARG, PPP4R3C, PXT1, RAD1, RNF113B, RNF128,
SCO1, SGPL1, SKP2, SLC15A5, SLC44A5, SLC67A2, SLCO6A1, SMAD5, SPAM1, SYTL5, TAMM41, TANC2, TBL1XR1, TEX47, TMEM218, TPTE, UGGT2, WDR33, WNT5A, XKR9, ZBTB35, ZNF66, ZNF726, ZNF91, ZNF98

Gene set: LINC02109
